ClinVar Gene-Phenotype Associations
Organism: Homo sapiens
Source: Harmonizome
SNP-phenotype associations curated by ClinVar users from various sources

HBB (Hemolytic anemia; A type of anemia caused by premature destruction of red blood cells (hemolysis). (Human Phenotype Ontology, HP_0001878))
SOS1 (Noonan syndrome 4)
CATSPER1 (CATSPER-Related Male Infertility)
NAGA (Kanzaki disease; Alpha-N-acetylgalactosaminidase (NAGA) deficiency type 2 is a very rare mild adult type of NAGA deficiency (see this term) with the features of angiokeratoma corporis diffusum (see this term) and mild sensory neuropathy. (Orphanet Rare Disease Ontology, Orphanet_79280))
ATOH7 (Persistent hyperplastic primary vitreous, autosomal recessive)
CLCN1 (Congenital myotonia, autosomal recessive form)
ACADM (Medium-chain acyl-coenzyme A dehydrogenase deficiency)
SLC17A5 (Salla disease)
BMP15 (Premature ovarian failure 4)
RMND1 (Combined oxidative phosphorylation deficiency 11)
HDC, SLITRK1 (Tourette Syndrome; A tic disorder that is characterized by multiple physical (motor) tics and at least one vocal (phonic) tic present for more than a year. (Human Disease Ontology, DOID_11119))
HR (Marie Unna hereditary hypotrichosis 1)
MEF2C (Mental retardation, stereotypic movements, epilepsy, and/or cerebral malformations)
NEXMIF (Mental retardation, X-linked 98)
PYGL (Glycogen storage disease, type VI; A glycogen storage disease characterized by enlargement of the liver, moderately low blood sugar, elevated levels of acetone and other ketone bodies in the blood and moderate growth retardation. (Human Disease Ontology, DOID_2754))
DNAAF11 (Ciliary dyskinesia, primary, 19)
STK11 (Hereditary cancer-predisposing syndrome:Peutz-Jeghers syndrome)
AKAP9 (Long QT syndrome 11)
RPSA (Splenic hypoplasia)
SH3TC2 (Charcot-Marie-Tooth disease, type 4C; Charcot-Marie-Tooth disease, type 4C (CMT4C) is a demyelinating CMT peripheral sensorimotor polyneuropathy with early-onset scoliosis or kyphoscoliosis. (Orphanet Rare Disease Ontology, Orphanet_99949))
LARGE1 (Congenital muscular dystrophy-dystroglycanopathy with brain and eye anomalies, type A6)
CTLA4 (AUTOIMMUNE LYMPHOPROLIFERATIVE SYNDROME, TYPE V)
DBT (Maple syrup urine disease type 2)
DNM2 (Lethal congenital contracture syndrome 5)
SDHA, SDHAF1 (Mitochondrial complex II deficiency)
KLF1 (BLOOD GROUP--LUTHERAN INHIBITOR)
SYNE1 (Emery-dreifuss muscular dystrophy 4, autosomal dominant)
GAA (Glycogen storage disease, type II; A glycogen storage disease that has_material_basis_in deficiency of the lysosomal acid alpha-glucosidase enzyme resulting in damage to muscle and nerve cells due to an accumulation of glycogen in the lysosome. (Human Disease Ontology, DOID_2752))
COL9A1 (Multiple epiphyseal dysplasia 6)
COG6 (Congenital disorder of glycosylation type 2L)
